Organism: Sus scrofa
Source: Gene Ontology annotations
Aspect: molecular function
Evidence codes: IEA electronic annotation

Genes annotated directly (2):
- SIRT6 (sirtuin 6): enables, IEA
- SIRT7 (sirtuin 7): enables, IEA

GO term: histone H3K18 deacetylase activity, NAD-dependent
Catalysis of the reaction: histone H3 N6-acetyl-L-lysine (position 18) + NAD+ + H2O = histone H3 L-lysine (position 18) + 2''-O-acetyl-ADP-D-ribose + nicotinamide. This reaction transfers an acetyl group attached to a lysine residue in H3K18 to NAD, producing nicotinamide.
Identifier: GO:0097372
Synonyms: NAD-dependent histone deacetylase activity (H3-K18 specific); NAD-dependent histone H3-K18 deacetylase activity; NAD-dependent histone H3K18 deacetylase activity
Parent terms: is a histone deacetylase activity, NAD-dependent; is a histone H3K deacetylase activity
